Disease: Schizoaffective Disorder
Species: Homo sapiens
Database: DisGeNET, curated associations
UMLS: C0036337
Class: Mental or Behavioral Dysfunction

Associated genes (29):
- GRIA1 (glutamate ionotropic receptor AMPA type subunit 1): score 0.50; PSYGENET; 1 papers
- BDNF (brain derived neurotrophic factor): score 0.36; CTD; 1 papers
- HTR2A (5-hydroxytryptamine receptor 2A): score 0.33; CTD; 1 papers
- CALR (calreticulin): score 0.32; PSYGENET; 2 papers
- SST (somatostatin): score 0.32; PSYGENET; 1 papers
- SULT4A1 (sulfotransferase family 4A member 1): score 0.32; PSYGENET; 1 papers
- C9orf72 (C9orf72-SMCR8 complex subunit): score 0.32; PSYGENET; 1 papers
- DRD5 (dopamine receptor D5): score 0.31; CTD; 1 papers
- NEUROG1 (neurogenin 1): score 0.31; PSYGENET; 1 papers
- NPY (neuropeptide Y): score 0.31; PSYGENET; 1 papers
- NPAS2 (neuronal PAS domain protein 2): score 0.31; PSYGENET; 1 papers
- PDGFRB (platelet derived growth factor receptor beta): score 0.31; PSYGENET; 1 papers
- PLA2G4A (phospholipase A2 group IVA): score 0.31; PSYGENET; 1 papers
- SAT1 (spermidine/spermine N1-acetyltransferase 1): score 0.31; PSYGENET; 1 papers
- TCF7L2 (transcription factor 7 like 2): score 0.31; PSYGENET; 1 papers
- AVP (arginine vasopressin): score 0.30; CTD; 1 papers
- GRIN1 (glutamate ionotropic receptor NMDA type subunit 1): score 0.30; CTD; 1 papers
- NR3C1 (nuclear receptor subfamily 3 group C member 1): score 0.30; CTD; 1 papers
- HTR1B (5-hydroxytryptamine receptor 1B): score 0.30; CTD; 1 papers
- NTRK1 (neurotrophic receptor tyrosine kinase 1): score 0.30; CTD; 1 papers
- PRKCA (protein kinase C alpha): score 0.30; PSYGENET; 1 papers
- PVALB (parvalbumin): score 0.30; CTD; 1 papers
- SNAP25 (synaptosome associated protein 25): score 0.30; CTD; 1 papers
- SELENBP1 (selenium binding protein 1): score 0.30; CTD; 1 papers
- RBM12 (RNA binding motif protein 12): score 0.30; CTD; 1 papers
- CPLX2 (complexin 2): score 0.30; CTD; 1 papers
- CPLX1 (complexin 1): score 0.30; CTD; 1 papers
- MED15 (mediator complex subunit 15): score 0.30; PSYGENET; 1 papers
- ERVW-4 (endogenous retrovirus group W member 4): score 0.30; PSYGENET; 1 papers
